CCNDBP1 (Homo sapiens): relations recorded in curated interaction databases

CCNDBP1 interacts with ADGRA2 (IntAct/BioGRID) [PMID 32296183]; AMPD2 (IntAct/BioGRID) [PMID 25416956, 31515488]; AQP1 (IntAct/BioGRID) [PMID 32296183]; ARHGAP22 (IntAct/BioGRID) [PMID 25416956]; ATP4B (IntAct/BioGRID) [PMID 21516116, 25416956]; ATXN2 (IntAct/BioGRID) [PMID 26186194, 28514442, 33961781]; BMP7 (IntAct) [PMID 31515488]; C22orf23 (IntAct/BioGRID) [PMID 25416956, 31515488]; C6orf226 (IntAct/BioGRID) [PMID 25416956, 31515488]; CCDC146 (IntAct/BioGRID) [PMID 25416956, 32296183]; CCDC187 (BioGRID) [PMID 32296183]; CCND1 (IntAct/BioGRID/HPRD) [PMID 10801854, 22453338]; CDK18 (IntAct/BioGRID) [PMID 25416956]; CDKN2A (IntAct/BioGRID) [PMID 27229929]; CERK (IntAct/BioGRID) [PMID 26186194, 28514442, 33961781]; CFAP65 (IntAct/BioGRID) [PMID 25416956]; CNNM3 (IntAct/BioGRID) [PMID 25416956]; COPS5 (IntAct/BioGRID) [PMID 15887118]; CTU2 (BioGRID) [PMID 26186194]; CUL5 (IntAct/BioGRID) [PMID 25416956, 31515488]; DAPK1 (BioGRID) [PMID 17324930]; DEPP1 (IntAct) [PMID 31515488]; DISC1 (IntAct) [PMID 31413325]; DMRT3 (IntAct/BioGRID) [PMID 25416956]; DOCK2 (IntAct/BioGRID) [PMID 25416956].
CCNDBP1 interacts with ESR2 (IntAct) [PMID 25910212]; EZH1 (IntAct) [PMID 31515488]; FAM110A (IntAct/BioGRID) [PMID 25416956]; FAM161A (IntAct/BioGRID) [PMID 27107012, 32296183]; FAM74A4 (IntAct/BioGRID) [PMID 25416956]; FAM74A6 (IntAct) [PMID 25416956]; FH (BioGRID) [PMID 26871637]; FZD10 (IntAct/BioGRID) [PMID 32296183]; GAS2L2 (IntAct/BioGRID) [PMID 32296183]; GLIDR (BioGRID) [PMID 25416956]; GRAP2 (BioGRID/HPRD) [PMID 10801854]; GSTK1 (IntAct/BioGRID) [PMID 25416956]; HBZ (IntAct/BioGRID) [PMID 32296183]; HDAC4 (IntAct/BioGRID) [PMID 32296183]; HMGB1 (IntAct/BioGRID) [PMID 32296183]; HSPB1 (IntAct/BioGRID) [PMID 25277244]; HYCC1 (IntAct/BioGRID) [PMID 26871637]; ID2 (IntAct) [PMID 22453338]; ILF2 (IntAct/BioGRID) [PMID 25416956, 31515488]; IMP3 (IntAct/BioGRID) [PMID 19060904, 25416956, 31515488]; INO80E (IntAct/BioGRID) [PMID 26186194, 28514442, 33961781]; IRGC (IntAct/BioGRID) [PMID 32296183]; JUN (IntAct/BioGRID) [PMID 26186194, 28514442, 33961781]; LIN37 (IntAct/BioGRID) [PMID 32296183]; LNX1 (IntAct/BioGRID) [PMID 32296183].
CCNDBP1 interacts with MAN1B1 (IntAct/BioGRID) [PMID 26186194, 28514442, 33961781]; MAP2K2 (IntAct/BioGRID) [PMID 25416956]; MAP7 (IntAct) [PMID 31515488]; MCRIP2 (IntAct/BioGRID) [PMID 26186194, 28514442, 33961781]; MDM4 (IntAct/BioGRID) [PMID 28514442, 33961781]; MOS (IntAct/BioGRID) [PMID 25416956]; MRPL15 (IntAct/BioGRID) [PMID 21516116, 25416956, 32296183]; MRPS9 (IntAct/HPRD) [PMID 16169070]; MTDH (BioGRID) [PMID 22199357]; NAIF1 (IntAct/BioGRID) [PMID 25416956]; NANOS2 (IntAct/BioGRID) [PMID 25416956, 31515488]; NEURL3 (BioGRID) [PMID 25416956]; NFRKB (IntAct/BioGRID) [PMID 26186194, 28514442, 33961781]; NOL7 (IntAct/BioGRID) [PMID 32296183]; NPM1 (BioGRID) [PMID 32296183]; NSMF (IntAct/BioGRID) [PMID 32296183]; NUDCD3 (BioGRID) [PMID 25416956]; OLIG1 (IntAct) [PMID 22453338]; PAXIP1 (BioGRID) [PMID 22990118]; PIAS2 (IntAct/BioGRID) [PMID 21516116, 25416956]; PIMREG (IntAct/BioGRID) [PMID 25416956, 26871637]; PLEKHA7 (IntAct/BioGRID) [PMID 32296183]; PML (BioGRID) [PMID 32296183]; PMP2 (IntAct/BioGRID) [PMID 25416956, 31515488]; POGK (IntAct/BioGRID) [PMID 26186194, 28514442, 33961781].
CCNDBP1 interacts with POLDIP3 (BioGRID) [PMID 32296183]; POLL (IntAct/BioGRID) [PMID 32296183]; PRPF31 (IntAct/BioGRID) [PMID 27107012, 32296183]; PSMB10 (IntAct/BioGRID) [PMID 21516116, 25416956, 31515488]; PTF1A (BioGRID) [PMID 25355311]; RARA (IntAct/BioGRID) [PMID 32296183]; RARB (IntAct/BioGRID) [PMID 32296183]; RBP5 (IntAct/BioGRID) [PMID 25416956]; RHNO1 (IntAct) [PMID 31515488]; RIGI (BioGRID) [PMID 32513696]; RPL28 (IntAct/BioGRID) [PMID 21516116, 25416956, 32296183]; RPL39L (IntAct/BioGRID) [PMID 25416956, 31515488]; RPL7L1 (IntAct/BioGRID) [PMID 32296183]; RPLP0 (IntAct/BioGRID) [PMID 17621266, 25416956, 26186194, 28514442, 33961781]; RPLP0P2 (BioGRID) [PMID 33961781]; RPS28 (IntAct/BioGRID) [PMID 25416956]; RRAD (IntAct/BioGRID) [PMID 20460530]; SASH1 (BioGRID) [PMID 30480076]; SEC14L1 (IntAct/BioGRID) [PMID 26186194, 28514442, 33961781]; SHFL (IntAct/BioGRID) [PMID 32296183]; SIRT6 (BioGRID) [PMID 17131381]; SLC16A13 (IntAct/BioGRID) [PMID 32296183]; SPG7 (IntAct/BioGRID) [PMID 25416956]; SRD5A1 (IntAct) [PMID 31515488]; STK25 (IntAct/BioGRID) [PMID 25416956, 32296183].
CCNDBP1 interacts with SYF2 (IntAct/BioGRID) [PMID 16951160, 25416956]; TBC1D21 (BioGRID) [PMID 33961781]; TCEAL1 (IntAct/BioGRID) [PMID 32296183]; TCF3 (IntAct) [PMID 10915743]; TEAD4 (BioGRID) [PMID 25416956]; TFPT (IntAct/BioGRID) [PMID 26186194, 27107012, 28514442, 33961781]; THAP10 (IntAct/BioGRID) [PMID 21516116, 25416956, 31515488]; THAP7 (IntAct/BioGRID) [PMID 25416956, 31515488]; TMEM120B (IntAct/BioGRID) [PMID 25416956]; TNNT1 (IntAct) [PMID 31515488]; TP53RK (IntAct) [PMID 31515488]; TRAPPC5 (IntAct/BioGRID) [PMID 25416956, 31515488, 32296183]; TTC23 (IntAct/BioGRID) [PMID 25416956]; TUBA8 (BioGRID) [PMID 33961781]; TYMSOS (IntAct/BioGRID) [PMID 25416956]; UCHL5 (BioGRID) [PMID 26186194]; UHRF1 (IntAct/BioGRID) [PMID 26186194, 28514442, 33961781]; UTP11 (IntAct) [PMID 31515488]; WNT11 (IntAct/BioGRID) [PMID 32296183]; ZBTB24 (IntAct/BioGRID) [PMID 25416956]; ZGPAT (IntAct/BioGRID) [PMID 21516116, 25416956]; ZNF124 (IntAct/BioGRID) [PMID 25416956]; ZNF136 (IntAct/BioGRID) [PMID 21516116, 25416956, 31515488]; ZNF155 (IntAct/BioGRID) [PMID 32296183]; ZNF169 (IntAct/BioGRID) [PMID 25416956].
CCNDBP1 interacts with ZNF20 (IntAct/BioGRID) [PMID 25416956, 32296183]; ZNF223 (IntAct/BioGRID) [PMID 32296183]; ZNF230 (IntAct/BioGRID) [PMID 25416956]; ZNF334 (IntAct/BioGRID/HPRD) [PMID 16189514, 32296183]; ZNF394 (IntAct/BioGRID) [PMID 25416956]; ZNF417 (IntAct/BioGRID) [PMID 21516116, 32296183]; ZNF439 (IntAct/BioGRID) [PMID 21516116, 25416956]; ZNF440 (BioGRID) [PMID 21516116]; ZNF480 (IntAct/BioGRID) [PMID 32296183]; ZNF490 (IntAct/BioGRID) [PMID 21516116, 25416956]; ZNF552 (IntAct/BioGRID) [PMID 32296183]; ZNF555 (IntAct/BioGRID) [PMID 25416956, 31515488]; ZNF557 (IntAct/BioGRID) [PMID 32296183]; ZNF564 (IntAct/BioGRID) [PMID 25416956]; ZNF578 (IntAct/BioGRID) [PMID 32296183]; ZNF581 (IntAct/BioGRID) [PMID 25416956]; ZNF627 (IntAct/BioGRID) [PMID 25416956, 26186194, 28514442, 33961781]; ZNF670 (IntAct/BioGRID) [PMID 25416956, 32296183]; ZNF696 (IntAct/BioGRID) [PMID 32296183]; ZNF697 (BioGRID) [PMID 25416956]; ZNF707 (IntAct/BioGRID) [PMID 25416956, 31515488, 32296183]; ZNF785 (IntAct/BioGRID) [PMID 32296183]; ZNF786 (IntAct/BioGRID) [PMID 32296183]; ZNF835 (IntAct/BioGRID) [PMID 32296183]; ZNF837 (IntAct/BioGRID) [PMID 32296183].
CCNDBP1 interacts with ZNRF2P1 (BioGRID) [PMID 25416956]; ZSCAN26 (IntAct/BioGRID) [PMID 25416956].